non-sequence-specific DNA binding, bending
Sus scrofa, Gene Ontology annotations

The activity of binding selectively and non-covalently to DNA in a sequence-independent manner and distorting the original structure of DNA, typically a straight helix, into a bend, or increasing the bend if the original structure was intrinsically bent due to its sequence.

Identifier: GO:0044378
Synonyms: DNA bending involving non-sequence-specific DNA binding
Parent terms: is a DNA binding, bending
Aspect: molecular function
Evidence codes: IDA direct assay; IEA electronic annotation

Genes annotated directly (4):
- HMGB1 (high mobility group box 1): enables, IDA PMID:11275566; IEA
- HMGB2 (high mobility group box 2): enables, IDA PMID:11275566; IEA
- PARP1 (poly(ADP-ribose) polymerase 1): enables, IEA
- SAP30L (SAP30 like): enables, IEA
